Organism: Homo sapiens
Source: Harmonizome dataset GO Molecular Function Annotations
Set type: molecular function
Association: gene-molecular function associations from curated gene annotations
Measurement: association by literature curation

Genes (7):
- CARM1 (coactivator associated arginine methyltransferase 1)
- PRMT8 (protein arginine methyltransferase 8)
- PRMT6 (protein arginine methyltransferase 6)
- PRMT7 (protein arginine methyltransferase 7)
- PRMT1 (protein arginine methyltransferase 1)
- PRMT2 (protein arginine methyltransferase 2)
- PRMT3 (protein arginine methyltransferase 3)

Gene list: protein-arginine omega-n asymmetric methyltransferase activity
Catalysis of the addition of a second methyl group to methylated peptidyl-arginine. Methylation is on the same terminal nitrogen (omega nitrogen) residue that was previously methylated, resulting in asymmetrical peptidyl-N(omega),N(omega)-dimethylated arginine residues. (Gene Ontology, GO_0035242)
Link: http://amigo.geneontology.org/amigo/term/GO:0035242
